GO term: embryonic viscerocranium morphogenesis
Species: Homo sapiens
Database: Gene Ontology annotations
Description: The process in which the anatomical structures of the viscerocranium are generated and organized during the embryonic phase. The viscerocranium is the part of the skull comprising the facial bones.
Identifier: GO:0048703
Synonyms: embryonic pharyngeal skeleton morphogenesis
Parent terms: is a embryonic morphogenesis; part of embryonic cranial skeleton morphogenesis
Aspect: biological process
Evidence codes: IBA biological aspect of ancestor; IEA electronic annotation; IMP mutant phenotype; ISS sequence or structural similarity

Genes annotated directly (5):
- LHX1 (LIM homeobox 1): involved in, ISS; IEA
- MTHFD1 (methylenetetrahydrofolate dehydrogenase, cyclohydrolase and formyltetrahydrofolate synthetase 1): involved in, ISS
- MTHFD1L (methylenetetrahydrofolate dehydrogenase (NADP+ dependent) 1 like): involved in, ISS; IEA
- NIPBL (NIPBL cohesin loading factor): involved in, IBA
- TBX1 (T-box transcription factor 1): involved in, IMP PMID:14585638
